Organism: Sus scrofa
Source: Gene Ontology annotations
Aspect: molecular function
Evidence codes: IBA biological aspect of ancestor; IEA electronic annotation; ISS sequence or structural similarity

Genes annotated directly (5):
- LIPE (lipase E, hormone sensitive type): enables, IEA; ISS
- PLB1 (phospholipase B1): enables, IBA
- PNLIP (pancreatic lipase): enables, IEA
- PNPLA2 (patatin like phospholipase domain containing 2): enables, IEA
- PNPLA4 (patatin like domain 4, phospholipase and triacylglycerol lipase): enables, IEA

Further genes annotated to more specific terms (1):
- RPE65 (retinoid isomerohydrolase RPE65)

GO term: retinyl-palmitate esterase activity
Catalysis of the reaction: retinyl palmitate + H2O = retinol + palmitate + H+.
Identifier: GO:0050253
Parent terms: is a carboxylic ester hydrolase activity
Child terms with annotated genes: all-trans-retinyl-palmitate hydrolase, all-trans-retinol forming activity (2); all-trans-retinyl-palmitate hydrolase, 11-cis retinol forming activity (1)
